TMPO
Homo sapiens, miEAA, miRTarBase mature

microRNAs (29):
hsa-miR-106b-5p, hsa-miR-1296-5p, hsa-miR-1298-3p, hsa-miR-1299, hsa-miR-1301-3p, hsa-miR-192-5p, hsa-miR-215-5p, hsa-miR-3126-3p, hsa-miR-320a-3p, hsa-miR-371a-5p, hsa-miR-371b-5p, hsa-miR-372-5p, hsa-miR-373-5p, hsa-miR-3973, hsa-miR-409-3p, hsa-miR-4261, hsa-miR-454-5p, hsa-miR-4642, hsa-miR-4781-3p, hsa-miR-513c-5p, hsa-miR-514b-5p, hsa-miR-520g-3p, hsa-miR-520h, hsa-miR-595, hsa-miR-6128,
hsa-miR-615-3p, hsa-miR-616-5p, hsa-miR-875-3p, hsa-miR-96-5p
